Disease: X-linked lymphoproliferative syndrome 1
Species: Homo sapiens
Database: Rat Genome Database disease ontology annotations
Description: A lymphoproliferative syndrome characterized by severe immune dysregulation after viral infection that may manifest as severe or fatal mononucleosis, acquired hypogammaglobulinema, hemophagocytic lymphohistiocytosis, and/or malignant lymphoma and that has material basis in X-linked mutation in the SH2D1A gene on chromosome Xq25.
Identifier: DOID:0060705
Synonyms: SH2D1A-RELATED CONDITION; X-LINKED LYMPHOPROLIFERATIVE DISEASE DUE TO SH2D1A DEFICIENCY; XLP1
Parent terms: is a lymphoproliferative syndrome; is a X-linked recessive disease
Evidence codes: IAGP association of genotype and phenotype; ISS sequence or structural similarity

Genes annotated directly (1):
- SH2D1A (SH2 domain containing 1A): IAGP from ClinVar; IAGP from OMIM; IAGP from ClinVar PMID:10598819; 5 more
